negative regulation of exit from mitosis
Schizosaccharomyces pombe, Gene Ontology annotations

Any process involved in the inhibition of progression from anaphase/telophase (high mitotic CDK activity) to G1 (low mitotic CDK activity).

Identifier: GO:0001100
Synonyms: down regulation of exit from mitosis; down-regulation of exit from mitosis; downregulation of exit from mitosis
Parent terms: is a regulation of exit from mitosis; is a negative regulation of mitotic cell cycle phase transition
Regulates: negatively regulates exit from mitosis
Aspect: biological process
Evidence codes: EXP inferred from experiment; IEA electronic annotation

Genes annotated directly (2):
- byr4 (two-component GAP Byr4): involved in, IEA
- cdc2 (cyclin-dependent protein kinase Cdk1/Cdc2): involved in, EXP PMID:16950131
